L-citrulline biosynthetic process
Saccharomyces cerevisiae S288C, Gene Ontology annotations

The chemical reactions and pathways resulting in the formation of L-citrulline, N5-carbamoyl-L-ornithine, an alpha amino acid not found in proteins.

Identifier: GO:0019240
Synonyms: citrulline anabolism; citrulline biosynthesis; citrulline formation; citrulline synthesis
Parent terms: is a amino acid biosynthetic process; is a non-proteinogenic amino acid biosynthetic process
Aspect: biological process
Evidence codes: IBA biological aspect of ancestor; RCA reviewed computational analysis

Genes annotated directly (1):
- ARG3 (ornithine carbamoyltransferase): involved in, IBA; RCA

Complexes and other annotated entities (1):
- Carbamoyl-phosphate synthase arginine-specific: involved in, RCA
